Organism: Homo sapiens
Source: DGIdb

Targets (5):
- ATXN2 (ataxin 2): DTC
- BAZ2B (bromodomain adjacent to zinc finger domain 2B): DTC
- EHMT2 (euchromatic histone lysine methyltransferase 2): DTC
- HSP90AA1 (heat shock protein 90 alpha family class A member 1): DTC
- KDM4A (lysine demethylase 4A): DTC

Compound: SERTACONAZOLE NITRATE
